# Eye-conjunctival Epithelial Cell

Organism: Homo sapiens
Source: Enrichr library Tabula Sapiens
Set type: marker genes of a cell type
Resource: https://tabula-sapiens-portal.ds.czbiohub.org/

Genes (100):
TPT1, KRT14, TMSB10, EZR, RPS8, RPS24, EEF1A1, AREG, KLF5, RPL29, EMP1, ADIRF, RPS18, RPS6, KRT4, MT-ND4, RPL28, RPS21, ANXA2, FTH1, MT-CO2, RPS28, RPL8, B2M, RPL18,
MT-CO1, ZFP36L1, MT-CYB, KRT19, RPL19, H3-3B, GSTP1, RPL37A, RPS15, S100A8, BTG1, ALDH3A1, RPL11, RPS11, S100A6, RPL21, RPL13A, MT-ND3, RPS27, KRT13, RPL35A, HSP90AA1, CLDN4, RPLP2, KRT5,
RPS9, RPLP1, RPL30, RPL18A, AQP3, ACTG1, S100A4, RPS16, PERP, RPS15A, TACSTD2, RPL34, CSTB, MT-CO3, RPL37, RPS27A, ITM2B, RPL12, RPS19, TM4SF1, RPS29, RPS23, FABP5, SLPI, S100A11,
MT-ATP6, RPL39, RPL7A, PLAUR, TMSB4X, CST3, RPS2, RPS3, EIF1, CLU, S100A9, HSPA1A, S100A2, RPS14, RPS4X, RPL41, RPL36, ANXA1, AQP5, CD55, RPL3, HSPB1, RPL32, RPS13, MT-ND1
